rno-miR-190b-5p
Rattus norvegicus, miRDB v6.0

Method: targets predicted by MirTarget, scored from 50 to 100; a score above 80 is most likely real

Predicted targets, score 80 to 90 (19):
Arpc5, Rbak, Esd, Sec14l1, Pptc7, Ythdf3, Slitrk1, Wdr44, Pgr, Map1b, Samd4a, Smc6, Tank, Dag1, Necab3, Cdkn1b, Gphn, Spry1, Tbc1d14

Predicted targets, score 90 to 100 (16):
- Heca (HECA ribonucleoprotein granule regulator)
- Cebpa (CCAAT/enhancer binding protein alpha)
- Neurod1 (neuronal differentiation 1)
- Adgrb3 (adhesion G protein-coupled receptor B3)
- Slc17a6 (solute carrier family 17 member 6)
- Wsb1 (WD repeat and SOCS box-containing 1)
- Trim36 (tripartite motif-containing 36)
- Tdrd5 (tudor domain containing 5)
- Zfp292 (zinc finger protein 292)
- Phlpp1 (PH domain and leucine rich repeat protein phosphatase 1)
- Kcnq5 (potassium voltage-gated channel subfamily Q member 5)
- Slc20a2 (solute carrier family 20 member 2)
- Nlgn1 (neuroligin 1)
- Elavl4 (ELAV like RNA binding protein 4)
- Kdm1b (lysine demethylase 1B)
- Epc2 (enhancer of polycomb 2)
